cholesterol O-acyltransferase activity
Homo sapiens, Gene Ontology annotations

Catalysis of the reaction: acyl-CoA + cholesterol = a cholesterol ester + CoA.

Identifier: GO:0034736
Synonyms: acylcoenzyme A:cholesterol O-acyltransferase activity
Parent terms: is a sterol O-acyltransferase activity
Aspect: molecular function
Evidence codes: IBA biological aspect of ancestor; IDA direct assay; IEA electronic annotation; IMP mutant phenotype; TAS traceable author statement

Genes annotated directly (3):
- ACAT1 (acetyl-CoA acetyltransferase 1): enables, IDA (occurs in endoplasmic reticulum) PMID:32944968
- SOAT2 (sterol O-acyltransferase 2): enables, IDA (part of cholesterol metabolic process) PMID:16647063; TAS; IEA; IBA
- SOAT1 (sterol O-acyltransferase 1): enables, IDA (part of cholesterol metabolic process) PMID:16647063; TAS (occurs in macrophage derived foam cell) PMID:24608080; IDA PMID:32433613; IDA PMID:32433614; 4 more
